Organism: Homo sapiens
Source: LncTarD

Positively regulated targets (1):
- NFATC3 (nuclear factor of activated T cells 3): Liposarcoma, transcriptional regulation, cell growth(+);cell proliferation(+);MAPK signaling pathway(+); PMID 31160581

Regulator (lncRNA or gene): LINC00423 (long independently transcribed non-coding RNA 423)
